Organism: Mus musculus
Source: MSigDB 2026.2.Mm, GO biological process

Members (36):
- Drd2 (dopamine receptor D2)
- Dtnbp1 (dystrobrevin binding protein 1)
- Hc (hemolytic complement)
- Syt7 (synaptotagmin VII)
- Syt11 (synaptotagmin XI)
- Chrna6 (cholinergic receptor, nicotinic, alpha polypeptide 6)
- Kcna2 (potassium voltage-gated channel, shaker-related subfamily, member 2)
- Chrnb2 (cholinergic receptor nicotinic beta 2 subunit)
- Rab3a (RAB3A, member RAS oncogene family)
- Grm2 (glutamate receptor, metabotropic 2)
- Syt1 (synaptotagmin I)
- Grm5 (glutamate receptor, metabotropic 5)
- Htr2a (5-hydroxytryptamine (serotonin) receptor 2A)
- Pcp4 (Purkinje cell protein 4)
- Cnr1 (cannabinoid receptor 1)
- Cxcl12 (C-X-C motif chemokine ligand 12)
- Prkcb (protein kinase C, beta)
- Chrna4 (cholinergic receptor, nicotinic, alpha polypeptide 4)
- Abat (4-aminobutyrate aminotransferase)
- Drd3 (dopamine receptor D3)
- Entpd1 (ectonucleoside triphosphate diphosphohydrolase 1)
- Syt4 (synaptotagmin IV)
- Htr6 (5-hydroxytryptamine (serotonin) receptor 6)
- Myo5a (myosin VA)
- Snca (synuclein, alpha)
- Sncg (synuclein, gamma)
- Pink1 (PTEN induced putative kinase 1)
- Slc18a1 (solute carrier family 18 (vesicular monoamine), member 1)
- Htr1b (5-hydroxytryptamine (serotonin) receptor 1B)
- Oprl1 (opioid receptor-like 1)
- Gabbr1 (gamma-aminobutyric acid type B receptor subunit 1)
- Stx1a (syntaxin 1A (brain))
- Pnoc (prepronociceptin)
- Chrm5 (cholinergic receptor, muscarinic 5)
- Rtn4 (reticulon 4)
- Oprk1 (opioid receptor, kappa 1)

Gene set: GOBP_REGULATION_OF_DOPAMINE_SECRETION
regulation of dopamine secretion
Exact source: GO:0014059
